Disease: hereditary sensory neuropathy type 1F
Species: Danio rerio
Database: Alliance of Genome Resources disease annotations
Description: A hereditary sensory and autonomic neuropathy type 1 characterized by distal sensory impairment that appears during the second or third decade of life, resulting in painless ulceration of the feet with poor healing, which can progress to osteomyelitis, bone destruction, and amputation that has material basis in heterozygous mutation in the ATL3 gene on chromosome 11q13.
Identifier: DOID:0070154
Synonyms: hereditary sensory neuropathy type IF; HSN 1F; HSN1F; HSN IF
Parent terms: is a hereditary sensory and autonomic neuropathy type 1
Evidence codes: IEA electronic annotation

Associated genes (1):
- atl3 (atlastin 3): implicated via orthology, IEA based on ATL3 (Hsa)
